Disease: spastic cerebral palsy
Species: Rattus norvegicus
Database: Rat Genome Database disease ontology annotations
Description: A cerebral palsy that is caused by damage in the outer layer of the brain, the cerebral cortex, which results in increased tone, or tension, in a muscle causing abnormal movements.
Identifier: DOID:0050669
Synonyms: spastic cerebral palsies
Parent terms: is a cerebral palsy
Child terms with annotated genes: spastic diplegia (34); spastic hemiplegia (1); spastic quadriplegic cerebral palsy (25)
Evidence codes: ISO sequence orthology

Genes annotated directly (3):
- Fbxo31 (F-box protein 31): ISO from ClinVar PMID:25741868
- Cbx8 (chromobox 8): ISO from ClinVar PMID:25741868
- Kank1 (KN motif and ankyrin repeat domains 1): ISO from ClinVar PMID:25741868

Further genes annotated to more specific terms (56):
- Add3 (adducin 3)
- Als2 (alsin Rho guanine nucleotide exchange factor ALS2)
- Ap4b1 (adaptor related protein complex 4 subunit beta 1)
- Ap4e1 (adaptor related protein complex 4 subunit epsilon 1)
- Ap4m1 (adaptor related protein complex 4 subunit mu 1)
- Ap4s1 (adaptor related protein complex 4 subunit sigma 1)
- Ap5z1 (adaptor related protein complex 5 subunit zeta 1)
- Capn10 (calpain 10)
- Cftr (CF transmembrane conductance regulator)
- Chrna2 (cholinergic receptor nicotinic alpha 2 subunit)
- Clcn1 (chloride voltage-gated channel 1)
- Cln8 (CLN8, transmembrane ER and ERGIC protein)
- Ctnnb1 (catenin beta 1)
- Cyp2u1 (cytochrome P450, family 2, subfamily u, polypeptide 1)
- Des (desmin)
- Dok7 (docking protein 7)
- Eef1a2 (eukaryotic translation elongation factor 1 alpha 2)
- Ehmt1 (euchromatic histone lysine methyltransferase 1)
- Eif2b3 (eukaryotic translation initiation factor 2B subunit gamma)
- F2 (coagulation factor II, thrombin)
- F8 (coagulation factor VIII)
- Gad1 (glutamate decarboxylase 1)
- Gja1 (gap junction protein, alpha 1)
- Hecw2 (HECT, C2 and WW domain containing E3 ubiquitin protein ligase 2)
- Hpdl (4-hydroxyphenylpyruvate dioxygenase-like)
- Ifih1 (interferon induced with helicase C domain 1)
- Isca2 (iron-sulfur cluster assembly 2)
- Kcnj10 (potassium inwardly-rectifying channel, subfamily J, member 10)
- Kcnv2 (potassium voltage-gated channel modifier subfamily V member 2)
- Kmt2a (lysine methyltransferase 2A)
- Kmt2b (lysine methyltransferase 2B)
- Kpna4 (karyopherin subunit alpha 4)
- Lsm7 (LSM7 homolog, U6 small nuclear RNA and mRNA degradation associated)
- Mecp2 (methyl CpG binding protein 2)
- Myt1l (myelin transcription factor 1-like)
- Pigt (phosphatidylinositol glycan anchor biosynthesis, class T)
- Polr3b (RNA polymerase III subunit B)
- Ptpn11 (protein tyrosine phosphatase, non-receptor type 11)
- Rnaseh2b (ribonuclease H2, subunit B)
- Samhd1 (SAM and HD domain containing deoxynucleoside triphosphate triphosphohydrolase 1)
- Sbds (Sbds, ribosome maturation factor)
- Sec31a (SEC31 homolog A, COPII component)
- Slc1a4 (solute carrier family 1 member 4)
- Slc2a1 (solute carrier family 2 member 1)
- Snapc4 (small nuclear RNA activating complex, polypeptide 4)
- Stx1b (syntaxin 1B)
- Tango2 (transport and golgi organization 2 homolog)
- Tbk1 (TANK-binding kinase 1)
- Tubb4a (tubulin, beta 4A class IVa)
- Ubr5 (ubiquitin protein ligase E3 component n-recognin 5)
- Umps (uridine monophosphate synthetase)
- Upf3b (UPF3B, regulator of nonsense mediated mRNA decay)
- Washc5 (WASH complex subunit 5)
- Wdr45b (WD repeat domain 45B)
- Zdhhc15 (zDHHC palmitoyltransferase 15)
- Zfx (zinc finger protein X-linked)
